NCIH2141
Homo sapiens, Harmonizome dataset CCLE Cell Line Gene CNV Profiles

disease: carcinoma; small cell lung cancer (lung primary) (Cell Line Ontology, CLO_0008058)

Set type: cell line
Association: gene-cell line associations by copy number variation of gene across cell lines
Measurement: copy number variation by microarray

High copy number (1072):
MIR548AC, LOC100133091, C1QTNF3-AMACR, RPS15A, ABCC6, NOMO2, ABCC6P1, KIR3DL2, GSTA2, LOC729737, LMCD1-AS1, ATP13A4, SLC36A4, RERE, FAM30A, PPIEL, PABPC4, SNORA55, ADAM6, POU6F2, PKD1P1, MTNR1B, POTEM, METTL22, TMEM114,
LPA, ZNF410, ENTPD5, MIR4505, ACOT6, FAM161B, ACOT4, PNMA1, DNAL1, BMP8A, PTGR2, MIR4709, NPC2, ISCA2, FCF1, PROX2, AREL1, RPS6KL1, DLST, VRTN, SYNDIG1L, ABCD4, VSX2, LTBP2, PGF,
ZC2HC1C, EIF2B2, MLH3, AQP7P1, RD3L, KIF26A, ASPG, ATP5MJ, MIR203A, MIR203B, PPP1R13B-DT, TDRD9, BEGAIN, EVL, DEGS2, WDR25, SLC25A47, WARS1, SLC25A29, MIR345, YY1, SETD3, CCDC85C, CCNK, HHIPL1,
ZNF839, FAM182A, NEK9, CYP46A1, ALKAL1, ERG28, BBOF1, ALDH6A1, TRMT61A, ZFYVE21, BAG5, CKB, XRCC3, PPP1R13B, AMN, KLC1, EIF5, SNORA28, COA8, TNFAIP2, LINC00605, EXOC3L4, CDC42BPB, TRAF3, HEYL,
GTF2A1, SNORA79, SEL1L, MOK, WDR20, YLPM1, ANKRD9, MIR4309, CINP, TECPR2, RCOR1, ACYP1, MIS18BP1, FANCM, PRPF39, FKBP3, MIDEAS, SNORD127, DIO2-AS1, DIO2, PTGER4P2-CDK2AP2P2, FAM27B, THSD7B, KLHL28, TOGARAM1,
EML1, LINC02914, LINC00523, DLK1, SNORD113-1, MEG8, SNORD113-2, MIR1185-2, MIR376A2, MIR376A1, MIR1193, MIR1197, MIR376C, MIR376B, MIR379, SNORD114-31, SNORD114-30, SNORD114-20, SNORD114-1, SNORD114-6, SNORD114-5, SNORD114-4, MIR494, MIR337, MIR136,
MIR665, MIR889, MIR411, SNORD114-14, MIR539, MIR493, MIR495, MIR300, MIR381, MIR380, MIR323A, MIR2392, MIR654, MIR543, MIR758, MIR1185-1, MIR487B, SNORD114-22, SNORD114-23, SNORD114-21, SNORD114-26, SNORD114-27, SNORD114-24, SNORD114-25, SNORD114-28,
SNORD114-29, MIR299, MIR433, MIR432, MIR431, SNORD113-9, SNORD113-4, SNORD113-5, SNORD113-6, SNORD113-7, RTL1, MIR329-2, MIR329-1, SNORD114-8, MIR127, SNORD114-9, SNORD114-3, SNORD114-2, SNORD114-7, SNORD114-19, SNORD114-18, SNORD114-13, SNORD114-12, SNORD114-11, SNORD114-10,
SNORD114-17, SNORD114-16, SNORD114-15, MIR770, MEG3, MIR409, MIR485, MIR154, MIR134, MIR410, MIR668, MIR369, MIR541, MIR412, MIR496, MIR382, MIR323B, MIR656, MIR655, MEG9, MIR487A, MIR377, SLC10A1, LINC01550, ESRRB,
LRRC74A, ANGEL1, VASH1, CLBA1, CDCA4, NUDT14, MIR4706, LOC100506321, ACOT1, PLD4, AHNAK2, FGF7P6, CCDC196, GARIN2, SYNE3, GLRX5, SCARNA13, SNHG10, TCL6, TCL1B, TCL1A, GSKIP, VRK1, TUNAR, ATG2B,
C14orf132, BDKRB2, BDKRB1, COX8C, LYSET, MOAP1, GSC, GON7, UBR7, PAPOLA, CHGA, AK7, BTBD7, GOLGA5, LGMN, ITPK1-AS1, DICER1, MIR3173, DICER1-AS1, NDUFB1, CPSF2, ATXN3, MIR4708, FUT8-AS1, FOS,
LINC01220, TMED10, FUT8, CHURC1, GPX2, RAB15, PLEKHG3, SPTB, RIOX1, SLIRP, SLIRP-OT1, ALKBH1, ADCK1, NPBWR1, OPRK1, PRIMA1, SERPINA3, SERPINA4, SERPINA5, SERPINA13P, SERPINA11, TGFB3, GPATCH2L, IFT43, FLVCR2,
BATF, TTLL5, EIF2S1, PLEK2, ATP6V1D, ACOT2, TMEM229B, ZDHHC22, CIPC, IRF2BPL, JDP2, MARK3, HSP90AA1, SERPINA6, SERPINA1, PPP4R4, SERPINA10, IFI27L2, CRIP1, CRIP2, TEDC1, IFI27, IFI27L1, CCDC197, FAM181A,
FAM181A-AS1, DDX24, OTUB2, ASB2, MIR1247, DIO3, DIO3OS, TTC9, ADAM20, MED6, ADAM20P1, ADAM21, MAP3K9, SYNJ2BP, ADAM21P1, COX16, SYNJ2BP-COX16, SLC8A3, SMOC1, DORIP1, LINC00239, KCNH5, SERPINA12, CCDC177, SERPINA9,
BTBD6, AHSA1, ISM2, VIPAS39, TMED8, NOXRED1, GSTZ1, DCAF12, UBAP2, GPHN, LOC100289511, SRSF5, FNTB, MAX, CHURC1-FNTB, MIR4710, GPR132, CEP170B, VESTAR, INF2, ADSS1, ZBTB42, AKT1, SIVA1, JAG2,
SAMD15, RIN3, PPP2R5C, AKAP5, ZBTB25, ZBTB1, TEX21P, HSPA2, PPP1R36, MTHFD1, RPL10L, VTI1B, RDH11, RDH12, PACS2, MTA1, BRF1, KIAA0586, DACT1, TIMM9, TOMM20L, L3HYPDH, GPR135, PSMA3, ARID4A,
PSMA3-AS1, JKAMP, DAAM1, NRXN3, ITPK1, CLMN, WDR89, SLC24A4, FOXN3-AS2, FOXN3-AS1, STON2, TMEM63C, POMT2, MIR1260A, NGB, RHOJ, GPHB5, FOXN3, DHRS7, PCNX4, PPM1A, CCDC198, NAA30, DLGAP5, LGALS3,
C14orf180, TMEM179, AP5M1, SGPP1, SYNE2, ZFYVE26, PIGH, ARG2, PALS1, PLEKHH1, ACAP2, CAP1, TMEM121, ZFYVE1, DCAF4, RBM25, KANSL1, LINC00226, ERH, GALNT16, DCAF5, SLC39A9, ESR2, FSCB, NUMB,
SUSD6, SPTLC2, TRIP11, CATSPERB, PAPLN, KCNK10, SPATA7, RB1CC1, HISLA, GPR65, TC2N, FBLN5, LOC145474, SNORD56B, OXCT2, BMP8B, PPIE, PCNX1, SERTAD4BP, PSMC6, STYX, ERO1A, GNPNAT1, FERMT2, PTGER2,
TTC8, SIX1, SIX6, C14orf39, TRMT5, TEX22, SIX4, MNAT1, CDC50B, ACTR10, CCDC175, KTN1, KTN1-AS1, LINC00520, RPL13AP3, TBPL2, ATG14, FBXO34, PPP2R5E, EFCAB11, SNW1, FAM76B, CEP57, MTMR2, EXOC5,
MAPK1IP1L, CNIH1, CGRRF1, GMFB, CDKN3, MIR4308, SAMD4A, WDHD1, SOCS4, GCH1, FAM153A, SLC38A6, ACTN1, ANKRD20A1, LOC100190986, NPIPB3, APBA1, SMG1P3, COQ6, SLC7A5P2, MFSD2A, NOMO3, LINC01148, PSEN1, HIF1A-AS2,
SNAPC1, MIR548Y, ENDOD1, TMEM260, OTX2, OTX2-AS1, EXD2, ZFP36L1, PLEKHD1, TRMT9B, IZUMO1R, HEPHL1, FLRT2, DDHD1, SRSF8, PTGDR, PPP4R3A, ARL6IP1, GALC, ZC3H14, PELI2, MISO1, SIPA1L1, GPR137C, TXNDC16,
MIR1260B, JRKL, CCDC82, SYT16, NID2, SMCO4, TDP1, RTN1, MIR4718, EEF1DP3, DPF3, MIR5580, GPR68, MED17, CCDC88C, DYNC1H1, EML5, UNC79, RPS6KA5, JRKL-AS1, KIF1B, DGLUCY, SNORA11B, SMG1, KDM4D,
CWC15, KDM4E, LOC100129345, FRMD6-AS1, LYRM1, HIF1A, CFAP95-DT, ST18, PSMC1, NRDE2, CFAP95, LINC00648, PTAR1, ANKRD49, GPR83, MRE11, BMP4, ARMH4, LINC00642, MIR193B, MIR365A, MRTFB, ERCC4, PTPN21, PIWIL4,
C11orf97, FUT4, ABHD12B, TMX1, PYGL, AMOTL1, LINC00640, DMAC2L, CDKL1, ATL1, MAP4K5, SAV1, SESN3, RAD51B, NIN, KNOP1, CCP110, VPS35L, RTRAF, SNORA8, SNORA1, SNORA32, SNORA18, MIR1304, SNORA40,
TAF1D, CEP295, BKGD, SCARNA9, SNORA25, SNORD6, SNORD5, KCNK13, SLC35F4, DEUP1, THUMPD1, GPRC5B, VSTM5, GDE1, TMC5, FAM74A4, PRKCH, TRIT1, TSHR, BUB1, LOC392196, ZNF705D, LINC03033, FRMD6-AS2, FRMD6,
RGS6, PARN, TCIM, L2HGDH, MDGA2, LOC100272216, MAML2, IGSF6, METTL9, TRIM9, CPPED1, IQCK, ZP2, LDAF1, ANKS4B, ABCA15P, CRYM, SHISA9, DNAH3, CLEC19A, GP2, UMOD, PDILT, TMC7, COQ7,
ITPRIPL2, MYCL, SYT17, GTF2H2C, GTF2H2C_2, PLA2G10, BFAR, POLE2, RPS29, LRR1, VCPKMT, ARF6, LINC01599, LINC01588, RPL36AL, MGAT2, DNAAF2, SOS2, DCUN1D3, LOC81691, CALM1, IDO1, KLHDC1, KLHDC2, NEMF,
YWHAEP7, SNX29P1, NTAN1, HEATR4, ACSM3, ERI2, POTEG, USP17L7, IDO2, XYLT1, USP17L2, FAM66D, PANX1, USP17L4, TTC7B, CDR2, PDZD9, UQCRC2, ACTG1P4, RRN3, AMY2B, ACSM5, LRFN5, DEFB130A, LOC100133267,
ZNF285, SEC23A, RPL23AP82, GUSBP15, GPR139, MOSMO, MIA2, GEMIN2, LOC100288846, TRAPPC6B, VWA3A, PNN, EEF2K, MIR3180-4, ACSM1, OTOA, ELK2AP, ACSM2A, FBXO33, CNTNAP3, FAM27C, ABCC6P2, LINC00639, LINC00645, NPIPA1,
COMP, CRTC1, RRN3P1, ACSM2B, MIR1233-2, MIR1233-1, PPP1R2, GTF2H2B, SMA4, SERF1A, SERF1B, SMN2, SMN1, PLEKHA5, PRKACG, TMEM252, FXN, PABIR1, CLEC14A, SSTR1, NEDD4L, GNG2, LOC642236, MIR5586, FOXG1,
HAPSTR1, NOMO1, ZMAT4, GRIN2A, MIR484, ABCC1, TMEM186, NDE1, COCH, LOC100506071, PGM5-AS1, CARHSP1, PMM2, BANCR, LINC01551, EMP2, MARF1, POLR3E, SCFD1, G2E3, CERS1, GDF1, UPF1, ABAT, BCL11B,
MIR624, AP4S1, STRN3, HECTD1, LOC401010, ENTREP1, EGLN3, MIR4503, SLC25A21-AS1, MPV17L, CEP20, TEKT5, LOC100132352, HOMER3, DDX49, COPE, PGM5, ATF7IP2, SPTSSA, PTPRD, CFL2, BAZ1A, IGBP1P1, SUGP2, FOXA1,
NUBP1, TVP23A, DTD2, GPR33, USP17L1, EAPP, RSL1D1, GSPT1, PRKD1, TNFRSF17, USP7, BMERB1, CDKN2A-AS1, SLC25A42, ARMC6, TNP2, PRM1, PRM3, PRM2, LITAF, MIPOL1, LPAR2, GMIP, ATP13A1, DEXI,
CIITA, HEATR5A, SH3GL2, ZNF682, DMRTA1, MIR570, DUX4L4, ZNF737, MB21D2, PAX9, ZNF90, TTC39B, LOC389705, PSIP1, PPP2R3C, FAM177A1, PRORP, PSMA6, INSM2, NFKBIA, SOCS1, SNN, CDKN2B, NDUFA13, YJEFN3,
CILP2, TSSK6, PBX4, SDHAP2, CER1, ZNF101, LINC01239, NFIB, LINC00221, MYH11, NPIPB5, RRN3P3, SMG1P1, PIP5K1B, BRMS1L, PTCSC3, TYRP1, RMI2, RALGAPA1, LINC00663, CCDC171, NKX2-8, NKX2-1, TMEM161A, CDKN2A,
BCAR4, SNAPC3, SNX6, CLEC16A, PGM5P2, TXNDC11, LINC00583, MTAP, OTOAP1, ARHGAP5-AS1, ZNF705G, FREM1, ZNF486, CNTLN, BORCS8, BORCS8-MEF2B, MEF2B, ZNG1F, FOXD4L6, MAU2, SUGP1, TM6SF2, HAPLN4, SFTA3, MBIP,
ZC3H7A, LURAP1L, LOC440896, FOXD4, SRP54, NPAS3, ARHGAP5, MPDZ, DOCK8-AS1, PDXDC1, CDKN2B-AS1, ZNG1A, AKAP6, MIR1270, NUBPL, ZNF714, ZDHHC21, ANKRD36, NCAN, NR2C2AP, RFXANK, ZNF506, ZNF253, ZNF626, ZNF93,
LINC01235, BNC2, GUSBP3, NDUFA9, DYRK4, AKAP3, ZNF826P, ZNF705A, CLEC4A, POU5F1P3, LINC00937, ANKRD20A4P, GATAD2A, ZNF85, ZNF430, FAM74A3, SPATA31A3, IFFO1, GAPDH, MRPL51, SCARNA10, NCAPD2, LAG3, PTMS, CD4,
ATN1, C12orf57, PTPN6, MIR200C, MIR141, PHB2, SCARNA12, C1RL-AS1, C1RL, RBP5, C1R, EMG1, LPCAT3, C1S, LRRC23, ENO2, SNX29, ACSM4, VAMP1, CD27, TAPBPL, CD27-AS1, ZNF14, FERRY3, RAD51AP1,
KCNA6, GALNT8, FGF6, PIANP, COPS7A, PLEKHG6, TNFRSF1A, FOXJ2, C3AR1, NECAP1, NANOG, NANOGNB, CLEC4C, IFNW1, IFNA4, IFNA7, IFNA21, CLSTN3, PEX5, ZNF100, ZNF43, LOC641367, IFNA14, IFNA17, KCNA1,
ZNF431, KCNA5, GNB3, GPR162, P3H3, ING4, TPI1, CDCA3, SPSB2, USP5, ACRBP, NOP2, LPAR5, CHD4, SCARNA11, DSTNP2, MIR31, CD163, CD163L1, ALDH1B1, IGFBPL1, ANKRD18A, FAM201A, TOMM5, LTBR,
FGF23, ZNF384, SCNN1A, MLF2, IFNA1, DPPA3, APOBEC1, GDF3, IFNE, ZNF429, LINC00664, IFNB1, ZNF708, ZNF738, ZNF493, IFNA5, CD9, DMRT2, DPY19L2, IFNA16, KLHL9, IFNA6

Low copy number (913):
MANCR, ITIH2, RBM17, MIR548AD, PRKCQ-AS1, HS1BP3, PRKCQ, LOC100131347, PLXDC1, GDI2, GPR158, MIR3155B, MIR3155A, TUBAL3, IL15RA, TASOR2, AKR1C8, KIN, ANKRD16, CALML5, PITRM1-AS1, NET1, LINC00705, MIR5197, AKR1C1,
ATP5F1C, PITRM1, CALML3, TAF3, UCN3, IDI2-AS1, LINC00200, LARP4B, IDI1, GTPBP4, IDI2, APBB1IP, GPR158-AS1, THNSL1, COMMD3, C10orf67, LOC100130992, SPAG6, EBLN1, LOC100499489, KLF6, COMMD3-BMI1, BMI1, OTUD1, PTF1A,
MSRB2, FAM149A, HACD1, NEBL-AS1, MIR1915HG, MIR1915, NEBL, MIR4675, SKIDA1, ARL5B, NSUN6, ST8SIA6-AS1, ST8SIA6, GAD2, TRDMT1, MYO3A, MIR603, RPP38-DT, RPP38, OLAH, ACBD7, SUV39H2, PPIAP30, CDNF, DCLRE1C,
FAM171A1, MINDY3, OPTN, PRPF18, MCM10, MEIG1, UPF2, MIR1265, NUDT5, SEC61A2, LOC283070, MIR4480, SFTA1P, DHTKD1, SEPHS1, CELF2-AS2, UCMA, BEND7, HSPA14, LOC284009, BIN1, LINC00700, VIM, LRIG2, ANP32CP,
NAF1, TMA16, TKTL2, LOC399715, TLX3, MLLT10, AKAP13, PROSER2-AS1, SOX6, ENKUR, GLP1R, FBH1, MAN2A1, MIR5699, PDE11A, ITIH5, SFMBT2, AKR1C2, MPP1, KDR, DNAJC1, DIP2C-AS1, ADARB2-AS1, SLC39A12-AS1, C1QL3,
NMT2, PHYH, ECHDC3, LINC00710, USP6NL, NPY1R, NPY5R, KDM5D, GATA3-AS1, PJA2, ARHGAP21, FAM218A, TRIM61, MIR578, GK3, MSMO1, KLHL2, PRTFDC1, CAMKMT, AKR1E2, ZMYND11, CDC123, APELA, PFKP, HSP90AA6P,
LOC100506122, TMEM192, AKR1C4, MIR3147, TRIM60, WDR37, IL2RA, TEAD1, AKR1C6P, PROSER2, SH3RF1, CBR4, SLC39A12, ANXA10, HPF1, AADAT, HMGB2, SAP30, SCRG1, ADAM29, GATA3, LINC00457, ESRRG, ITGA8, LINC00707,
DDX60, ARRB1, FLNA, SLC16A7, TLL1, MFAP3L, NEK1, MIR4276, CEP44, DDX60L, HPSE2, TLL2, AKR1C3, SPCS3, SPATA4, ASB5, GLRA3, HPGD, FBXO8, LNX2, GALNT7, PTER, CPE, CACNB2, LILRB3,
ASB13, CCDC3, LINC00701, ARMC3, HAND2-AS1, HAND2, PIP4K2A, STAM, CLCN3, WDR17, FAM107B, FAM161A, CCT4, OR10H2, RAB11FIP5, CELF2, LOC389247, ING2, MIR5192, VEGFC, SPNS3, WWC2-AS2, CIBAR1P2, WWC2, CLDN24,
CLDN22, CFAP97, SNORA70B, AHSA2P, TRIM16, CA8, TNFRSF11A, SNRPG, SNRNP27, CLEC4F, FIGLA, MPHOSPH10, NFU1, LOC100133920, PAIP2B, SPR, EMX1, SFXN5, TGFA, TIMCC, TEX261, OR7E91P, ANKRD53, VAX2, CD207,
CASP3, DIP2C, BMP10, GKN2, CDKN2AIP, TLX2, LBX2, LBX2-AS1, PCGF1, DGUOK, TTC31, DOK1, WBP1, TET3, MTHFD2, HTRA2, MOGS, CCDC142, MRPL53, AUP1, DQX1, LOXL3, CCT7, SMYD5, NOTO,
PRADC1, BOLA3-DT, MOB1A, ACTG2, DUSP11, FBXO41, TPRKB, C2orf78, STAMBP, INO80B-WBP1, INO80B, RAB1A, NAT8B, SLC1A4, LGALSL, MIR4434, LOC339807, AGA, RWDD4, TRAPPC11, TMEM17, DCTN1, DCTN1-AS1, RTKN, C2orf81,
WDR54, KALRN, B3GNT2, MIR3126, RSU1, C2orf42, SLC25A4, ANKRD37, LRP2BP, TIA1, ZNF638, XPO1, LOC339803, DEMA1, SANBR, PRIMPOL, PEX13, CYP26B1, PCBP1-AS1, PCBP1, LINC01816, PCYOX1, MXD1, ASPRV1, GMCL1,
FBXO48, ATP6V1B1, LOC644838, ETAA1, C1D, NAGK, MEIS1-AS3, CENPU, MIR5000, EGR4, SLC4A5, HK2, SEMA4F, M1AP, BOLA3, NAT8, ALMS1, GCFC2, SERTAD2, LOC400958, CEP68, NAALADL2, SNORA36C, CCDC110, UFSP2,
CFAP96, ANTXR1, SNX25, LOC728175, REL, PAPOLG, REL-DT, PUS10, LINC01093, SLED1, LOC100132215, OTX1, MIR3945, LOC731424, GFPT1, PLEK, APLF, MIR4778, PNO1, CNRIP1, CUBN, MDH1, PELI1, EVA1A, AFTPH,
ACTR2, UGP2, AAK1, PDLIM3, SPOCK3, BCL11A, MIR4432, USP34, HSP90AA4P, DBIL5P2, ANXA4, DNAAF10, PPP3R1, GKN1, DYSF, STOX2, SNORD92, SNORD53, AGBL4, RABGAP1L, WDR43, GPM6A, CFAP36, COMMD1, COL18A1,
MEIS1, FANCL, ARHGAP25, EHBP1, MGC45800, VPS54, SMIM31, CLIP4, PCARE, TRMT61B, SPDYA, MIR1305, MIR3682, HELT, PPP4R3B, FLJ38576, KLKB1, CYP4V2, MARCHF1, GRID2, MIR217, MIR216B, MIR216A, EXOC6B, TLR3,
PALLD, MCEE, POLE4, LINC00309, ALMS1P1, P2RY1, PLXDC2, LOC100505716, SOX14, CLDN18, PPP1CB, PNPT1, TIPARP-AS1, SSR3, TIPARP, PA2G4P4, LINC00881, CCNL1, DBR1, A4GNT, GPR75, ZFP42, PRORSD1P, MTNR1A, FRMD4A,
GATB, SLC33A1, RASA2, GRK7, RNF7, VRK2, TRIML2, PTX3, FGF13, RPL23AP32, PRR23B, FOXL2NB, FOXL2, PRR23A, KCNAB1-AS2, LINC00880, LEKR1, SLC66A1LP, RPS27A, ESYT3, MRAS, PISRT1, ERLEC1, TRIM42, BPESC1,
CLHC1, ASB3, F11, NXN, CCDC88A, EFEMP1, NXPH1, ATP1B3, PXYLP1, XRN1, ATR, LXN, GFM1, ACSL1, DCTD, MLF1, PLB1, GMPS, FOSL2, ERICH6, SIAH2, TM4SF1, TM4SF18, TSC22D2, SERP1,
EIF2A, WWTR1-AS1, TM4SF4, EIF2B4, SNX17, GTF3C2-AS1, GTF3C2, TRIM54, SLC30A3, PPM1G, NRBP1, GCKR, FNDC4, ZNF513, KRTCAP3, FTH1P3, DNAJC5G, UCN, IFT172, MPV17, KHK, EMILIN1, PRR30, TCF23, OST4,
ABHD1, PREB, CGREF1, SLC5A6, TRIML1, SPATA31H1, ATRAID, CIB4, CIMIP2C, HLTF, GYG1, HPS3, HLTF-AS1, CP, KCNAB1-AS1, LOC339975, MTIF2, NME9, ARMC8, MRPS22, COPB2, RBP1, RBP2, CAMK1D, SHOX2,
PIK3CB, PRR23C, CHAC2, GPR75-ASB3, F11-AS1, CEP70, YPEL5, IL12A, MIR3919, AGTR1, FAM86HP, CEBPZ, SULT6B1, CEBPZOS, PROKR1, NEIL3, PSME4, RAP2B, MIR548AQ, LOC646903, PFN2, PAQR9, LOC100507389, SPSB4, SLC25A36,
TRPC1, LOC100289361, FSTL5, GK5, CLRN1, LOC100288911, FEZ2, ANKUB1, COMMD2, CENPA, MRPL33, CCDC121, GPN1, MAPRE3, AGBL5, TMEM214, SUPT7L, SLC4A1AP, CHST2, CPA3, PLSCR2, PLSCR4, BABAM2-AS1, LINC00886, NMNAT3,
FAIM, QPCT, PLSCR5, RUVBL1, SLC9A9-AS1, PRKD3, GPATCH11, EIF2AK2, MFSD1, IRF2, LOC375196, LOC100507537, ZIC4, ZIC1, TMEM178A, DIPK2A, DHX36, LINC02877, RARRES1, SPRED2, CYP1B1, LOC653712, RAB7A, ACAD9, ARHGEF26,
PLS1, AADACP1, SUCNR1, GPR171, WWTR1, RPN1, LINC01565, IL20RB, SLC35F6, KCNK3, SELENOI, SEC61A1, ARHGEF26-AS1, TSLIG3A, RBKS, LINC01122, HADHB, PLCH1, MIR558, GPR149, TPRA1, MCM2, VEPH1, WDPCP, NDUFAF7,
HNRNPLL, PLOD2, CDKL4, THUMPD2, RNF13, DNAJB8-AS1, DNAJB8, GATA2, LOC90246, IGSF10, AADACL2, U2SURP, CLRN1-AS1, GPR87, VIT, CFAP92, LCLAT1, ENPP6, DPYSL5, TOGARAM2, C3orf36, LOC728819, GAREM2, HADHA, MIR4263,
CPB1, ABTB1, TAS2R43, COX7A2L, MYADML, ADGRF3, SRPRB, CCDC85A, PODXL2, RTN4, KBTBD12, MSL2, STRN, TRH, GEMIN6, DHX57, MORN2, ADD2, HAAO, MTA3, OXER1, MME, TMCC1-DT, SRSF7, DYNC2LI1,
GP9, MIR5186, P2RY13, ACKR4, NPHP3, UBA5, SLC35G2, NCK1, ZNF512, RYK, MIR4765, DRC1, LOC100271832, OTOF, PLSCR1, SORBS2, SLC3A1, KCNG3, LOC388942, PPM1B, CDC42EP3, LINC02898, PKDCC, CDV3, BFSP2,
EHD3, CNBP, DPY30, NLRC4, TF, YIPF4, SLC30A6, SPAST, RAB43, ISY1, ISY1-RAB43, NUP210P1, TXNRD3, AMOTL2, MIR4788, ANAPC13, KY, CEP63, CENPO, PTRHD1, HEATR5B, PPP2R3A, ARHGEF33, HMCES, COPG1,
H1-8, RHO, ABCG5, EFCC1, MRPL19, P2RY12, P2RY14, LBH, LINC01126, ZFP36L2, PREPL, MIR4789, DHFR2, LHCGR, STON1, FOXN2, KLF15, C3orf22, CHST13, PPP1R21, DNAJC13, ATL2, SNORA7B, MBD4, TMCC1,
SRD5A2, H1-10-AS1, H1-10, IFT122, ASTE1, LRPPRC, PCOLCE2, SIX3, LINC01121, TFDP2, SIX2, ZBTB11-AS1, PDCL3P4, PCNP, ARB2BP, TRMT10C, ZBTB11, ACP3, ITSN2, GUCY1A2, SLCO2A1, RAB10, KIF3C, RSRC1, NSUN3,
MBNL1-AS1, STX19, PFN4, SF3B6, FKBP1B, TP53I3, LOC100506085, PLXNA1, UROC1, ZXDC, CFAP100, ALDH1L1-AS1, MIR1301, ZBTB38, SOS1, LOC728730, OR5H14, OR5AC2, OR5H1, PIK3R4, RIOX2, MIR5704, ABCG8, PLXND1, PLEKHH2,
COL6A4P2, TOPBP1, CEP97, RPL24, NPHP3-AS1, FAM228A, OR5H15, TMEM247, CALM2, CRIPT, RHOQ, ATP6V1E2, PIGF, LINC01118, MCFD2, MFSD2B, WDCP, OR5H2, OR5H6, IMPG2, ALDH1L1-AS2, SLC41A3, CHCHD6, DTNB, POMC,
DNAJC27, RPL32P3, NCOA1, SNORA58, COL6A6, GABRR3, SENP7, OR5K4, OR5K1, CLDND1, OR5K2, GPR15, EEFSEC, MED12L, ST3GAL6-AS1, ST3GAL6, MGLL, MSI2, STPG4, LINC01119, MSH6, FBXO11, LINC00879, ASXL2, CAPN14,
ARL13B, FAM228B, SCHIP1, NXPE3, TYW1, ALDH1L1, ADCY3, CPOX, MIR5002, SPTBN1, ARL6, EFCAB12, MAP4K3, GALM, MUC13, NUDT16, MRPL3, ATP2C1, LOC339874, NUDT16L2P, CRYBG3, DYNC2H1, DZIP1L, OR5K3, PFKFB3,
PRH1-PRR4, CDC50CP, EPCAM, MIR559, SOCS5, BIRC6, XDH, PROS1, IQCJ, TFG, TMEM14EP, DNMT3A, EFR3B
